Set: regulation of cyclin-dependent protein kinase activity (GO:1904029)
Species: Caenorhabditis elegans
Database: WormEnrichr library GO Biological Process GeneRIF
Set type: genes linked to the term through PubMed papers that mention both

Genes (14):
cdk-2, cdk-5, cdk-8, cdk-9, cdt-1, cki-1, cki-2, cul-4, cye-1, ddb-1, dpl-1, fbf-1, glr-1, gsk-3
